skin (part 2 of 6)
Mus musculus, Alliance of Genome Resources curated wild-type expression

Identifier: EMAPA:17525
Parent terms: is a organ; part of integumental system
Child terms with annotated genes: cervical sinus (1); dermis (324); epidermis (719); vibrissa (2127); hair (1025); hair follicle (1476); brown fat (647); limb skin (151); skin gland (57); skin muscle (5); sweat gland (8); back skin (221); tail skin (5); head skin (66); mystacial pad (2140); trunk skin (17); epidermal-dermal junction (3); dermo-epidermal junction (2)
Aspect: anatomical structure
Further genes annotated only to more specific terms: 1364

Genes expressed here, continued:
- Clock: (TS22, RNA in situ) PMID:14681479
- Clpx: (TS28, knock-in reporter) PMID:24194600
- Clrn1: (TS28, knock-in reporter) PMID:24194600
- Clspn: (TS28, knock-in reporter) PMID:24194600
- Clu (clusterin): (TS22, RNA in situ) PMID:14681479; (TS24, RNA in situ) PMID:8354695; 2 more
- Clybl: (TS22, RNA in situ) PMID:14681479
- Cma1: (TS22, RNA in situ) PMID:16777228; (TS26, RNA in situ) PMID:16777228; 1 more
- Cmas: (TS22, RNA in situ) PMID:14681479
- Cmtr2: (TS28, knock-in reporter) PMID:24194600
- Cnbp: (TS28, knock-in reporter) PMID:24194600; (TS28, RT-PCR)
- Cndp1: (TS22, RNA in situ) PMID:14681479
- Cnih2: (TS22, RNA in situ) PMID:14681479
- Cnih3: (TS22, RNA in situ) PMID:14681479
- Cnot1: (TS22, RNA in situ) PMID:14681479
- Cnot3 (CCR4-NOT transcription complex, subunit 3): (TS28, western) PMID:30733279
- Cnot6: (TS22, RNA in situ) PMID:14681479
- Cnppd1: (TS28, knock-in reporter) PMID:24194600
- Cnr1: (TS28, knock-in reporter) PMID:24194600
- Cnr2: (TS28, RT-PCR)
- Cntf: (TS28, knock-in reporter) PMID:24194600; (TS22, RNA in situ) PMID:17953485; 1 more
- Cobl: (TS28, knock-in reporter) PMID:7586755; (TS27, knock-in reporter) PMID:7586755
- Col11a1: (TS26, northern) PMID:8563024
- Col12a1: (TS28, RNase protection) PMID:10419532
- Col17a1: (TS26, immunohistochemistry) PMID:9670011
- Col18a1: (TS28, RT-PCR) PMID:12466854; (TS28, knock-in reporter) PMID:24194600; 1 more
- Col19a1: (TS26, RT-PCR) PMID:9202028; (TS28, RT-PCR) PMID:9202028
- Col1a1: (TS26, RT-PCR) PMID:27665369; (TS22, RNA in situ) PMID:8702912; 2 more
- Col1a2: (TS28, RT-PCR) PMID:12874293; (TS28, knock-in reporter) PMID:24194600
- Col23a1: (TS28, RT-PCR) PMID:16728390; (TS28, western) PMID:16728390
- Col24a1: (TS28, RT-PCR) PMID:12874293
- Col27a1: (TS27, western) PMID:12766169; (TS28, RT-PCR) PMID:12714037
- Col28a1: (TS28, immunohistochemistry) PMID:20830809
- Col2a1: (TS23, RNA in situ) PMID:8405667; (TS21, RNA in situ) PMID:9286593; 2 more
- Col3a1: (TS28, RT-PCR) PMID:12874293; (TS26, RT-PCR) PMID:27665369
- Col4a1: (TS22, RNA in situ) PMID:14681479; (TS28, RT-PCR)
- Col5a1: (TS26, northern) PMID:9582436; (TS28, RT-PCR) PMID:12874293; 1 more
- Col6a1: (TS22, RNA in situ) PMID:14681479; (TS28, northern) PMID:17334655; 5 more
- Col6a2: (TS28, RT-PCR) PMID:12466854; (TS21, RNA in situ) PMID:8806434; 1 more
- Col6a3: (TS21, RNA in situ) PMID:8806434
- Col6a4 (collagen, type VI, alpha 4): (TS27, RT-PCR) PMID:18276594; (TS28, RT-PCR) PMID:21057832; 1 more
- Col6a5: (TS28, RT-PCR) PMID:18276594; (TS27, RT-PCR) PMID:18276594
- Col6a6: (TS27, RT-PCR) PMID:18276594
- Col7a1: (TS25, immunohistochemistry) PMID:17251066; (TS24, immunohistochemistry) PMID:17251066
- Comt (catechol-O-methyltransferase): (TS22, RNA in situ) PMID:14681479; (TS28, knock-in reporter) PMID:24194600
- Copg1: (TS22, RNA in situ) PMID:14681479
- Cops2: (TS22, RNA in situ) PMID:14681479
- Cops7a: (TS28, knock-in reporter) PMID:24194600
- Coq2 (coenzyme Q2 4-hydroxybenzoate polyprenyltransferase): (TS28, knock-in reporter) PMID:24194600
- Coq8b: (TS28, knock-in reporter) PMID:24194600
- Corin: (TS28, RT-PCR) PMID:18057101; (TS27, RT-PCR) PMID:18057101
- Coro1a: (TS28, knock-in reporter) PMID:24194600
- Cox15: (TS28, knock-in reporter) PMID:24194600
- Cox4i1: (TS22, RNA in situ) PMID:14681479; (TS28, RT-PCR)
- Cox6c: (TS22, RNA in situ) PMID:14681479
- Cox7b: (TS22, RNA in situ) PMID:14681479
- Cox7c: (TS28, knock-in reporter) PMID:24194600; (TS22, RNA in situ) PMID:14681479
- Coxfa4: (TS22, RNA in situ) PMID:14681479
- Coxfa4l2 (cytochrome c oxidase associated subunit FA4L2): (TS22, RNA in situ) PMID:14681479
- Cp: (TS28, RT-PCR)
- Cpa3: (TS25, RT-PCR) PMID:7515715; (TS28, RT-PCR) PMID:8562971; 9 more
- Cpb2: (TS22, RNA in situ) PMID:14681479
- Cpd: (TS22, RNA in situ) PMID:14681479
- Cpe: (TS22, RNA in situ) PMID:14681479
- Cpn1: (TS28, knock-in reporter) PMID:24194600
- Cpt1c: (TS22, RNA in situ) PMID:14681479
- Cpt2: (TS22, RNA in situ) PMID:14681479
- Cpxm1: (TS22, RNA in situ) PMID:14681479
- Cpxm2: (TS23, RNA in situ) PMID:21267068
- Cpz (carboxypeptidase Z): (TS22, RNA in situ) PMID:14681479
- Cr1l: (TS28, RT-PCR); (TS28, knock-in reporter) PMID:24194600
- Crabp1: (TS22, RNA in situ) PMID:14681479
- Crabp2 (cellular retinoic acid binding protein II): (TS28, northern) PMID:2166951
- Crat: (TS22, RNA in situ) PMID:14681479
- Crb1: (TS27, RT-PCR) PMID:14684155; (TS24, immunohistochemistry) PMID:14684155; 5 more
- Crbn: (TS28, knock-in reporter) PMID:24194600
- Crhr2: (TS28, RT-PCR) PMID:15514029
- Crip1: (TS28, RT-PCR)
- Cript: (TS28, knock-in reporter) PMID:24194600
- Crls1: (TS22, RNA in situ) PMID:14681479
- Crot (carnitine O-octanoyltransferase): (TS28, RT-PCR) PMID:28335007
- Crtc2: (TS22, RNA in situ) PMID:14681479
- Cry2: (TS22, RNA in situ) PMID:14681479
- Cryaa: (TS28, RT-PCR) PMID:12466854; (TS22, RNA in situ) PMID:12466854
- Crybg1: (TS25, RNA in situ) PMID:9716656; (TS27, RNA in situ) PMID:9716656; 2 more
- Crym: (TS28, knock-in reporter) PMID:24194600
- Cryzl1: (TS22, RNA in situ) PMID:14681479; (TS28, RT-PCR) PMID:12466854
- Cs: (TS22, RNA in situ) PMID:14681479
- Csl (citrate synthase like): (TS22, RNA in situ) PMID:14681479
- Csnk1a1: (TS23, RNA in situ) PMID:21267068
- Csnk1d: (TS23, RNA in situ) PMID:21267068
- Csnk1g1: (TS23, RNA in situ) PMID:21267068
- Csnk1g2: (TS23, RNA in situ) PMID:21267068
- Csnk2a1: (TS28, RT-PCR)
- Csnk2a2: (TS23, RNA in situ) PMID:21267068; (TS22, RNA in situ) PMID:14681479
- Csnk2b: (TS23, RNA in situ) PMID:21267068
- Cspg4: (TS28, knock-in reporter) PMID:24194600
- Csrp1: (TS22, RNA in situ) PMID:14681479
- Cst3: (TS28, knock-in reporter) PMID:24194600
- Cst6: (TS28, RT-PCR) PMID:12393798
- Cstb: (TS28, RT-PCR) PMID:12466854; (TS22, RNA in situ) PMID:14681479; 1 more
- Ctcf: (TS28, RT-PCR)
- Ctdsp1: (TS28, knock-in reporter) PMID:24194600
- Ctdspl: (TS28, knock-in reporter) PMID:24194600
- Ctf1: (TS21, immunohistochemistry) PMID:8625793; (TS23, immunohistochemistry) PMID:8625793
- Cth: (TS22, RNA in situ) PMID:14681479
- Ctnna1: (TS22, RNA in situ) PMID:14681479
- Ctnna2: (TS22, RNA in situ) PMID:14681479
- Ctnnb1: (TS20, immunohistochemistry) PMID:9847250; (TS20, immunohistochemistry) PMID:11684651; 14 more
- Ctnnbip1: (TS28, knock-in reporter) PMID:24194600; (TS23, RNA in situ) PMID:21267068
- Ctnnd1: (TS23, RNA in situ) PMID:21267068
- Ctps1: (TS22, RNA in situ) PMID:14681479
- Ctps2: (TS22, RNA in situ) PMID:14681479
- Ctsc: (TS28, RT-PCR)
- Ctsk: (TS28, northern) PMID:8814310
- Ctsl: (TS22, RNA in situ) PMID:14681479
- Cttn: (TS28, knock-in reporter) PMID:24194600
- Cul4a: (TS28, knock-in reporter) PMID:24194600
- Cul5: (TS28, knock-in reporter) PMID:24194600
- Cxadr: (TS28, RT-PCR) PMID:12466854
- Cxcl1: (TS26, RT-PCR) PMID:25209981; (TS26, western) PMID:25209981
- Cxcl12: (TS22, RNA in situ) PMID:14681479; (TS28, RT-PCR); 1 more
- Cxcl14: (TS28, RT-PCR) PMID:38338930
- Cxcl16 (C-X-C motif chemokine ligand 16): (TS26, western) PMID:25209981; (TS26, RT-PCR) PMID:25209981
- Cxcl2: (TS21, immunohistochemistry) PMID:11444905
- Cxcr3: (TS28, RT-PCR)
- Cxcr4: (TS20, RNA in situ) PMID:10479460; (TS22, RNA in situ) PMID:10479460
- Cyb5d1 (cytochrome b5 domain containing 1): (TS28, knock-in reporter) PMID:24194600
- Cyb5r3: (TS28, knock-in reporter) PMID:24194600
- Cybb: (TS28, RT-PCR)
- Cyc1: (TS22, RNA in situ) PMID:14681479
- Cygb: (TS24, RNA in situ) PMID:16899760
- Cyp11a1: (TS22, RNA in situ) PMID:7476982; (TS25, RNA in situ) PMID:7476982; 1 more
- Cyp26a1: (TS22, RNA in situ) PMID:14681479
- Cyp2b19: (TS28, RT-PCR) PMID:9822682
- Cyp2u1: (TS28, knock-in reporter) PMID:24194600
- Cyp39a1: (TS22, RNA in situ) PMID:14681479
- Cyp3a11: (TS22, RNA in situ) PMID:14681479
- Cyp4f13: (TS22, RNA in situ) PMID:14681479
- Cyp4f39: (TS26, RT-PCR) PMID:28369476
- Cyp51: (TS22, RNA in situ) PMID:14681479
- Cyp7b1: (TS28, RT-PCR)
- Cyren: (TS28, knock-in reporter) PMID:24194600
- Cyyr1: (TS28, RT-PCR) PMID:12466854
- D11Bhm186: (TS28, RT-PCR) PMID:8036002; (TS26, RT-PCR) PMID:8036002
- D11Bhm187: (TS26, RT-PCR) PMID:8036002; (TS28, RT-PCR) PMID:8036002
- D11Bhm188: (TS26, RT-PCR) PMID:8036002; (TS28, RT-PCR) PMID:8036002
- D16Ertd472e: (TS22, RNA in situ) PMID:14681479; (TS28, RT-PCR) PMID:12466854
- D1Pas1: (TS28, knock-in reporter) PMID:24194600
- Daam1: (TS28, knock-in reporter) PMID:24194600
- Daam2: (TS28, knock-in reporter) PMID:24194600
- Dach1: (TS28, knock-in reporter) PMID:24194600
- Dact1: (TS28, northern) PMID:17943183
- Dad1: (TS22, RNA in situ) PMID:14681479; (TS28, RT-PCR)
- Dag1 (dystroglycan 1): (TS28, RT-PCR)
- Dapk1 (death associated protein kinase 1): (TS28, knock-in reporter) PMID:24194600
- Dars1: (TS22, RNA in situ) PMID:14681479
- Dazap1: (TS22, RNA in situ) PMID:14681479
- Dbn1: (TS28, knock-in reporter) PMID:24194600
- Dbr1: (TS28, knock-in reporter) PMID:24194600
- Dbt: (TS22, RNA in situ) PMID:14681479
- Dcaf10: (TS28, knock-in reporter) PMID:24194600
- Dclk2: (TS22, RNA in situ) PMID:14681479
- Dcn: (TS22, RNA in situ) PMID:14681479; (TS22, RNA in situ) PMID:7961765; 3 more
- Dct: (TS22, immunohistochemistry) PMID:18632629; (TS21, RNA in situ) PMID:12128226; 5 more
- Dctd: (TS22, RNA in situ) PMID:14681479
- Dctn2: (TS28, knock-in reporter) PMID:24194600
- Ddah2: (TS22, RNA in situ) PMID:14681479
- Ddit3 (DNA-damage inducible transcript 3): (TS28, knock-in reporter) PMID:24194600
- Ddrgk1: (TS28, knock-in reporter) PMID:24194600
- Ddx20 (DEAD box helicase 20): (TS21, RNA in situ) PMID:12007404
- Ddx39a: (TS28, knock-in reporter) PMID:24194600
- Ddx3x: (TS22, RNA in situ) PMID:14681479; (TS28, RT-PCR)
- Ddx5: (TS22, RNA in situ) PMID:14681479
- Defb1: (TS26, RT-PCR) PMID:28647345; (TS27, RT-PCR) PMID:28647345; 1 more
- Defb14: (TS28, RT-PCR) PMID:28647345; (TS27, RT-PCR) PMID:28647345; 1 more
- Defb3 (defensin beta 3): (TS27, RT-PCR) PMID:28647345; (TS26, RT-PCR) PMID:28647345; 1 more
- Degs1: (TS22, RNA in situ) PMID:14681479
- Dennd2c: (TS28, knock-in reporter) PMID:24194600
- Dennd2d: (TS28, knock-in reporter) PMID:24194600
- Derl3: (TS22, knock-in reporter) PMID:11422294; (TS25, knock-in reporter) PMID:11422294; 1 more
- Desi2: (TS26, immunohistochemistry) PMID:23567336
- Dgat2: (TS26, RT-PCR) PMID:28369476; (TS22, RNA in situ) PMID:14681479
- Dgat2l6: (TS28, knock-in reporter) PMID:24194600
- Dgcr2: (TS28, RT-PCR)
- Dgka: (TS22, RNA in situ) PMID:14681479
- Dgkg: (TS22, RNA in situ) PMID:14681479
- Dgkq: (TS25, RNA in situ) PMID:24079595; (TS28, knock-in reporter) PMID:24194600
- Dhfr: (TS22, RNA in situ) PMID:14681479
- Dhx16: (TS28, knock-in reporter) PMID:24194600
- Dhx29: (TS28, knock-in reporter) PMID:24194600
- Dhx30: (TS28, knock-in reporter) PMID:24194600
- Dicer1 (dicer 1, ribonuclease type III): (TS22, RNA in situ) PMID:14681479; (TS28, knock-in reporter) PMID:24194600
- Dip2a: (TS28, RT-PCR) PMID:12466854; (TS28, RT-PCR) PMID:20861081; 1 more
- Dkc1: (TS22, RNA in situ) PMID:10903840; (TS21, RNA in situ) PMID:10903840
- Dkk3: (TS28, RT-PCR) PMID:23123965
- Dkk4: (TS23, RNA in situ) PMID:21267068; (TS22, RNA in situ) PMID:14681479
- Dlc1: (TS28, RT-PCR) PMID:20199662
- Dld: (TS22, RNA in situ) PMID:14681479
- Dlg1: (TS26, western) PMID:23349879
- Dlg5: (TS28, knock-in reporter) PMID:24194600
- Dlk1: (TS28, northern) PMID:19194500
- Dll1 (delta like canonical Notch ligand 1): (TS22, RNA in situ) PMID:14681479
- Dlst: (TS22, RNA in situ) PMID:14681479
- Dlx2 (distal-less homeobox 2): (TS22, RNA in situ) PMID:14681479
- Dlx3: (TS27, western) PMID:24948010; (TS28, northern) PMID:7893603; 1 more
- Dlx5: (TS22, RNA in situ) PMID:14681479
- Dmac2l (distal membrane arm assembly component 2 like): (TS28, knock-in reporter) PMID:24194600
- Dmap1: (TS28, knock-in reporter) PMID:24194600
- Dmkn: (TS24, RNA in situ) PMID:17330888; (TS23, RNA in situ) PMID:17330888
- Dmp1: (TS28, knock-in reporter) PMID:24194600
- Dmrta2: (TS22, RNA in situ) PMID:14681479
- Dnaja1: (TS28, knock-in reporter) PMID:24194600
- Dnaja4: (TS28, knock-in reporter) PMID:24194600
- Dnajb12 (DnaJ heat shock protein family (Hsp40) member B12): (TS28, knock-in reporter) PMID:24194600
- Dnajb3 (DnaJ heat shock protein family (Hsp40) member B3): (TS28, knock-in reporter) PMID:24194600
- Dnajb9: (TS22, RNA in situ) PMID:14681479
- Dnajc14: (TS28, knock-in reporter) PMID:24194600
- Dnajc16: (TS28, knock-in reporter) PMID:24194600; (TS22, RNA in situ) PMID:14681479
- Dnajc2: (TS28, RT-PCR)
- Dnajc3 (DnaJ heat shock protein family (Hsp40) member C3): (TS28, RT-PCR)
- Dnajc7: (TS28, knock-in reporter) PMID:24194600
- Dnajc9: (TS28, knock-in reporter) PMID:24194600
- Dnm2: (TS26, immunohistochemistry) PMID:17036050; (TS28, knock-in reporter) PMID:24194600
- Dnm3os: (TS21, knock-in reporter) PMID:18985749
- Dnmt1: (TS28, RNA in situ) PMID:9794235; (TS22, RNA in situ) PMID:14681479
- Dnmt3l: (TS28, northern) PMID:12787504
- Dnttip1: (TS28, knock-in reporter) PMID:24194600
- Dock11: (TS28, knock-in reporter) PMID:24194600
- Donson: (TS28, RT-PCR) PMID:12466854
- Dop1b: (TS28, RT-PCR) PMID:12466854
- Dpf2: (TS22, RNA in situ) PMID:14681479
- Dph1: (TS28, northern) PMID:11527402
- Dpm1: (TS22, RNA in situ) PMID:14681479
- Dpm2: (TS28, knock-in reporter) PMID:24194600
- Dpm3: (TS28, knock-in reporter) PMID:24194600
- Dpp8: (TS25, RNA in situ) PMID:19581630
- Dpp9 (dipeptidylpeptidase 9): (TS28, knock-in reporter) PMID:24194600
- Dppa5a: (TS28, northern) PMID:12787504
- Dpy19l4: (TS28, northern) PMID:11297529
- Dpyd: (TS22, RNA in situ) PMID:14681479
- Dram1: (TS28, knock-in reporter) PMID:24194600
- Dram2: (TS28, knock-in reporter) PMID:24194600
- Drd1: (TS22, RNA in situ) PMID:14681479; (TS28, RT-PCR)
- Drd2: (TS22, RNA in situ) PMID:14681479
- Drd4: (TS28, RT-PCR); (TS22, RNA in situ) PMID:14681479
- Drd5: (TS28, RT-PCR)
- Dsc1: (TS23, immunohistochemistry) PMID:9847250; (TS22, RT-PCR) PMID:23108156; 1 more
- Dsc2: (TS23, immunohistochemistry) PMID:9847250; (TS20, immunohistochemistry) PMID:9847250; 1 more
- Dsc3 (desmocollin 3): (TS28, knock-in reporter) PMID:24194600; (TS23, immunohistochemistry) PMID:9847250; 3 more
- Dscam: (TS28, RT-PCR) PMID:12466854
- Dse: (TS28, knock-in reporter) PMID:24194600
- Dsg1a: (TS22, RT-PCR) PMID:23108156; (TS25, western) PMID:9847250; 1 more
- Dsg1c: (TS26, RT-PCR) PMID:28369476
- Dsg3: (TS25, western) PMID:9847250; (TS27, western) PMID:15797384; 1 more
- Dsp: (TS27, RT-PCR) PMID:31410202; (TS27, western) PMID:15797384; 4 more
- Dst: (TS26, immunohistochemistry) PMID:9670011; (TS28, RT-PCR) PMID:11514586; 3 more
- Dstn: (TS28, knock-in reporter) PMID:24194600
- Dstyk: (TS26, RNA in situ) PMID:17123648; (TS28, northern) PMID:17123648
- Dtymk: (TS22, RNA in situ) PMID:14681479
- Dusp1: (TS22, RNA in situ) PMID:14681479
- Dusp10: (TS22, RNA in situ) PMID:14681479
- Dusp14: (TS22, RNA in situ) PMID:14681479; (TS24, northern) PMID:17130451; 1 more
- Dusp16: (TS22, RNA in situ) PMID:14681479
- Dusp22: (TS22, RNA in situ) PMID:14681479
- Dusp6: (TS22, RNA in situ) PMID:11960712; (TS28, RT-PCR) PMID:23123965; 1 more
- Dusp7: (TS22, RNA in situ) PMID:14681479
- Dusp9: (TS22, RNA in situ) PMID:14681479
- Dvl1: (TS25, RNA in situ) PMID:16487141
- Dvl2: (TS20, RNA in situ) PMID:16487141; (TS25, RNA in situ) PMID:16487141; 2 more
- Dvl3: (TS23, RNA in situ) PMID:21267068; (TS25, RNA in situ) PMID:16487141; 1 more
- Dyrk1a: (TS23, immunohistochemistry) PMID:9878567; (TS22, RNA in situ) PMID:12466854; 1 more
- Dytn (dystrotelin): (TS28, RT-PCR) PMID:17233888
- E2f3: (TS22, RNA in situ) PMID:14681479
- E2f4: (TS22, RNA in situ) PMID:14681479
- E2f6: (TS22, RNA in situ) PMID:14681479
- E4f1: (TS22, RNA in situ) PMID:14681479
- Eaf1 (ELL associated factor 1): (TS28, knock-in reporter) PMID:24194600
- Eaf2: (TS28, northern) PMID:14517999
- Ebf1: (TS22, RNA in situ) PMID:14681479
- Echdc2: (TS22, RNA in situ) PMID:14681479
- Echs1: (TS22, RNA in situ) PMID:14681479
- Eci2: (TS28, knock-in reporter) PMID:24194600
- Ecm1: (TS23, northern) PMID:17130451; (TS24, northern) PMID:7608209; 1 more
- Ecrg4: (TS28, RT-PCR) PMID:21349154
- Ecscr: (TS28, knock-in reporter) PMID:24194600
- Eda: (TS20, RNA in situ) PMID:11973284; (TS28, RT-PCR) PMID:23123965; 8 more
- Eda2r: (TS28, RT-PCR) PMID:14749376; (TS23, immunohistochemistry) PMID:40650197
- Edar: (TS25, RNA in situ) PMID:11973284; (TS28, knock-in reporter) PMID:24194600; 8 more
- Edaradd: (TS20, RNA in situ) PMID:11780064; (TS26, northern) PMID:11780064
- Edn1: (TS27, northern) PMID:9012511; (TS25, northern) PMID:9012511; 4 more
- Edn2 (endothelin 2): (TS28, knock-in reporter) PMID:24194600
- Edn3: (TS25, northern) PMID:9012511; (TS26, northern) PMID:9012511; 4 more
- Ednra: (TS28, knock-in reporter) PMID:24194600
- Ednrb: (TS20, knock-in reporter) PMID:12812796
- Eef1a1: (TS28, RT-PCR)
- Eef1a2: (TS28, RT-PCR)
- Eef1akmt2: (TS28, knock-in reporter) PMID:24194600
- Efcab14: (TS28, knock-in reporter) PMID:24194600
- Efcab7: (TS24, RT-PCR) PMID:17673451; (TS26, RT-PCR) PMID:17673451; 2 more
- Efemp1: (TS28, knock-in reporter) PMID:24194600
- Efemp2: (TS28, RT-PCR)
- Efna2: (TS28, knock-in reporter) PMID:24194600; (TS22, RNA in situ) PMID:14681479
- Efna3: (TS22, RNA in situ) PMID:14681479
- Efna4: (TS28, knock-in reporter) PMID:24194600
- Efna5: (TS22, RNA in situ) PMID:14681479; (TS20, RNA in situ) PMID:10781950
- Efnb3: (TS22, RNA in situ) PMID:17953485; (TS22, RNA in situ) PMID:14681479
- Efs: (TS28, RT-PCR)
- Egf: (TS28, RT-PCR); (TS28, RT-PCR) PMID:24825892
- Egfl8: (TS28, knock-in reporter) PMID:24194600
- Egfr: (TS20, immunohistochemistry) PMID:17960183; (TS21, RNA in situ) PMID:17960183; 3 more
- Ei24: (TS28, RT-PCR)
- Eif1ad: (TS28, knock-in reporter) PMID:24194600
- Eif4h: (TS28, knock-in reporter) PMID:24194600
- Eif5a: (TS21, immunohistochemistry) PMID:20458750
- Elavl2: (TS28, RT-PCR)
- Elf1 (E74 like ETS transcription factor 1): (TS22, RNA in situ) PMID:14681479
- Elf2: (TS22, RNA in situ) PMID:14681479
- Elf4 (E74 like ETS transcription factor 4): (TS22, RNA in situ) PMID:14681479
- Elf5: (TS28, western) PMID:17938949; (TS28, RT-PCR) PMID:39752333; 3 more
- Elk1: (TS22, RNA in situ) PMID:14681479
- Elk3: (TS22, RNA in situ) PMID:14681479
- Elmo3: (TS28, knock-in reporter) PMID:24194600
- Elmod1: (TS28, knock-in reporter) PMID:24194600
- Elof1: (TS28, knock-in reporter) PMID:24194600
- Elovl1: (TS28, RT-PCR) PMID:21574244; (TS26, RT-PCR) PMID:23689133; 1 more
- Elovl2: (TS26, RT-PCR) PMID:23689133
- Elovl3: (TS26, RT-PCR) PMID:23689133
- Elovl4: (TS26, RT-PCR) PMID:29044125; (TS26, RT-PCR) PMID:28369476; 4 more
- Elovl5 (ELOVL fatty acid elongase 5): (TS26, RT-PCR) PMID:23689133
- Elovl6: (TS26, RT-PCR) PMID:23689133
- Elovl7: (TS26, RT-PCR) PMID:23689133
- Emb: (TS23, RNA in situ) PMID:21267068; (TS28, knock-in reporter) PMID:24194600
- Emc6: (TS28, knock-in reporter) PMID:24194600
- Emc8: (TS28, knock-in reporter) PMID:24194600
- Emg1: (TS28, knock-in reporter) PMID:24194600
- Emilin1: (TS28, northern) PMID:12475644; (TS28, RT-PCR) PMID:14996434
- Emilin2 (elastin microfibril interfacer 2): (TS28, RT-PCR) PMID:14996434
- Emilin3 (elastin microfibril interfacer 3): (TS28, knock-in reporter) PMID:24194600; (TS27, RT-PCR) PMID:22334695
- En1: (TS28, RT-PCR)
- En2: (TS28, RT-PCR)
- Enc1: (TS22, RNA in situ) PMID:14681479
- Eno1: (TS22, RNA in situ) PMID:14681479
- Eno2 (enolase 2, gamma neuronal): (TS28, RT-PCR); (TS22, RNA in situ) PMID:14681479
- Eno3: (TS22, RNA in situ) PMID:14681479; (TS28, RT-PCR)
- Enox1: (TS28, knock-in reporter) PMID:24194600
- Enpp1: (TS22, RNA in situ) PMID:14681479
- Enpp5: (TS28, knock-in reporter) PMID:24194600
- Ensa: (TS26, immunohistochemistry) PMID:17036050
- Entpd1: (TS22, RNA in situ) PMID:14681479
- Entpd3: (TS22, RNA in situ) PMID:14681479
- Entpd4: (TS28, RT-PCR) PMID:17673451; (TS24, RT-PCR) PMID:17673451; 2 more
- Entpd5: (TS28, northern) PMID:10506756; (TS28, western) PMID:10506756
- Entpd6: (TS22, RNA in situ) PMID:14681479
- Ep400: (TS28, knock-in reporter) PMID:24194600
- Epas1: (TS28, knock-in reporter) PMID:24194600; (TS23, RNA in situ) PMID:9178256
- Epb41: (TS28, knock-in reporter) PMID:24194600
- Epb41l1: (TS28, knock-in reporter) PMID:24194600
- Epb41l4a: (TS23, RNA in situ) PMID:21267068
- Epb41l4b: (TS28, knock-in reporter) PMID:24194600
- Epcam: (TS22, RNA in situ) PMID:14681479
- Epcip (exosomal polycystin 1 interacting protein): (TS28, RT-PCR) PMID:12466854
- Epgn: (TS28, RNA in situ) PMID:21628453; (TS28, RT-PCR) PMID:21628453; 1 more
- Epha2: (TS28, northern) PMID:7918100
- Epha7: (TS22, RNA in situ) PMID:14681479
- Ephb2: (TS22, RNA in situ) PMID:14681479
- Ephb4: (TS28, RT-PCR)
- Ephb6: (TS22, RNA in situ) PMID:14681479
- Epn3: (TS28, knock-in reporter) PMID:24194600
- Eppk1: (TS28, RT-PCR) PMID:20151282
- Eps8: (TS24, RNA in situ) PMID:14565974; (TS28, RT-PCR) PMID:14565974
- Eps8l1: (TS28, knock-in reporter) PMID:24194600; (TS28, RT-PCR) PMID:14565974; 1 more
- Eps8l2: (TS28, knock-in reporter) PMID:24194600; (TS24, RNA in situ) PMID:14565974; 1 more
- Eps8l3: (TS22, RNA in situ) PMID:14681479; (TS28, RT-PCR) PMID:14565974
- Erap1: (TS28, RT-PCR)
- Eras: (TS28, northern) PMID:12787504
- Erbb4: (TS20, immunohistochemistry) PMID:17960183
- Erc1: (TS28, knock-in reporter) PMID:24194600
- Ercc1: (TS21, northern) PMID:20407824; (TS28, northern) PMID:20407824; 3 more
- Ereg: (TS28, RT-PCR) PMID:24825892
- Erf: (TS28, knock-in reporter) PMID:24194600
- Erh (ERH mRNA splicing and mitosis factor): (TS22, RNA in situ) PMID:14681479
- Eri3: (TS28, knock-in reporter) PMID:24194600
- Ermp1: (TS28, knock-in reporter) PMID:24194600
- Esam: (TS28, northern) PMID:11279107
- Esco2 (establishment of sister chromatid cohesion N-acetyltransferase 2): (TS22, RNA in situ) PMID:14681479
- Esm1: (TS28, RT-PCR) PMID:16956626
- Espl1: (TS22, RNA in situ) PMID:14681479
- Esr1: (TS22, RNA in situ) PMID:14681479; (TS28, RT-PCR)
- Esrp1: (TS21, RNA in situ) PMID:16033648; (TS23, RNA in situ) PMID:16033648
- Esrra: (TS28, RT-PCR); (TS28, knock-in reporter) PMID:24194600
- Esrrg: (TS28, RT-PCR)
- Esyt3 (extended synaptotagmin-like protein 3): (TS28, knock-in reporter) PMID:24194600
- Etfa: (TS22, RNA in situ) PMID:14681479
- Etfdh (electron transferring flavoprotein, dehydrogenase): (TS22, RNA in situ) PMID:14681479
- Ets1: (TS22, RNA in situ) PMID:14681479
- Etv1: (TS28, RT-PCR) PMID:23123965
- Etv3: (TS21, RNA in situ) PMID:12007404
- Etv4 (ets variant 4): (TS28, RT-PCR) PMID:23123965
- Etv5: (TS28, RT-PCR) PMID:23123965
- Eva1c: (TS22, RNA in situ) PMID:14681479; (TS22, RNA in situ) PMID:12466854; 1 more
- Evi2b: (TS28, knock-in reporter) PMID:24194600
- Exoc8: (TS28, knock-in reporter) PMID:24194600
- Exosc8: (TS28, knock-in reporter) PMID:24194600
- Ext1: (TS22, RNA in situ) PMID:14681479
- Extl3: (TS22, RNA in situ) PMID:14681479
- Eya2: (TS20, RNA in situ) PMID:9006082
- Ezh1: (TS28, RT-PCR) PMID:40923763
- Ezh2 (enhancer of zeste 2 polycomb repressive complex 2 subunit): (TS28, RT-PCR) PMID:40923763; (TS28, RT-PCR)
- Ezr: (TS22, RNA in situ) PMID:14681479; (TS28, RT-PCR)
- F13a1: (TS28, knock-in reporter) PMID:24194600
- F2rl1: (TS28, RT-PCR) PMID:20152175; (TS28, knock-in reporter) PMID:24194600
- F2rl2: (TS23, RNA in situ) PMID:15457341; (TS24, RNA in situ) PMID:15457341
- F3: (TS28, western) PMID:8686734
- F7: (TS28, RT-PCR)
- F8: (TS28, RT-PCR)
- Fa2h: (TS27, RT-PCR) PMID:21628453; (TS28, RT-PCR) PMID:21628453
- Fabp3: (TS28, RT-PCR)
- Fadd: (TS28, RT-PCR)
- Fads1 (fatty acid desaturase 1): (TS28, knock-in reporter) PMID:24194600
- Faf1: (TS28, RT-PCR)
- Fah: (TS22, RNA in situ) PMID:14681479
- Faim2 (Fas apoptotic inhibitory molecule 2): (TS28, RT-PCR)
- Fam114a2: (TS22, RNA in situ) PMID:14681479
- Fam120b: (TS28, knock-in reporter) PMID:24194600
- Fam13b: (TS28, knock-in reporter) PMID:24194600
- Fam20a: (TS28, knock-in reporter) PMID:24194600
- Fam20c: (TS28, knock-in reporter) PMID:24194600
- Fam53b: (TS28, knock-in reporter) PMID:24194600
- Far2: (TS24, northern) PMID:17130451; (TS28, knock-in reporter) PMID:24194600; 1 more
- Fars2: (TS22, RNA in situ) PMID:14681479
- Farsb: (TS22, RNA in situ) PMID:14681479
- Fas: (TS28, RT-PCR)
- Fastkd5: (TS28, knock-in reporter) PMID:24194600
- Fbln1: (TS25, northern) PMID:16061471
- Fbn1: (TS27, northern) PMID:17943183; (TS26, northern) PMID:17943183; 4 more
- Fbn2: (TS28, RT-PCR) PMID:12590922; (TS26, western) PMID:12590922; 2 more
- Fbp2: (TS28, RT-PCR)
- Fbxl22: (TS28, knock-in reporter) PMID:24194600
- Fbxo11: (TS28, knock-in reporter) PMID:24194600; (TS25, immunohistochemistry) PMID:17035249
- Fbxo15: (TS28, northern) PMID:12787504
- Fbxo30 (F-box protein 30): (TS28, knock-in reporter) PMID:24194600
- Fbxo6: (TS28, northern) PMID:12939278
- Fcgbp: (TS28, knock-in reporter) PMID:24194600
- Fdps: (TS22, RNA in situ) PMID:14681479
- Fdxacb1: (TS28, knock-in reporter) PMID:24194600
- Fech: (TS22, RNA in situ) PMID:14681479
- Fermt1: (TS24, immunohistochemistry) PMID:25591451; (TS28, RT-PCR) PMID:16876785; 1 more
- Fermt2 (fermitin family member 2): (TS28, RT-PCR) PMID:16876785; (TS28, northern) PMID:16876785
- Fermt3: (TS28, northern) PMID:16876785; (TS28, RT-PCR) PMID:16876785
- Fezf2 (Fez family zinc finger 2): (TS28, northern) PMID:15188439
- Fgd1 (FYVE, RhoGEF and PH domain containing 1): (TS28, RT-PCR)
- Fgf1: (TS22, RNA in situ) PMID:14681479
- Fgf10: (TS28, RT-PCR) PMID:9332392; (TS22, RNA in situ) PMID:14681479
- Fgf11: (TS22, RNA in situ) PMID:14681479
- Fgf12: (TS22, RNA in situ) PMID:14681479
- Fgf13: (TS22, RNA in situ) PMID:14681479
- Fgf14: (TS22, RNA in situ) PMID:17953485; (TS22, RNA in situ) PMID:14681479
- Fgf18: (TS22, RNA in situ) PMID:14681479
- Fgf2 (fibroblast growth factor 2): (TS28, northern) PMID:9461194; (TS28, knock-in reporter) PMID:24194600; 1 more
- Fgf20: (TS22, RNA in situ) PMID:14681479
- Fgf21: (TS22, RNA in situ) PMID:14681479
- Fgf22: (TS26, western) PMID:12837279; (TS24, western) PMID:12837279; 1 more
- Fgf4: (TS28, northern) PMID:9461194
- Fgf5: (TS28, RT-PCR) PMID:23123965; (TS22, RNA in situ) PMID:14681479; 1 more
- Fgf7: (TS28, RT-PCR) PMID:9332392; (TS22, RNA in situ) PMID:14681479; 1 more
- Fgf9: (TS28, knock-in reporter) PMID:24194600; (TS22, RNA in situ) PMID:14681479
- Fgfbp1: (TS25, RNA in situ) PMID:9178765; (TS25, northern) PMID:9178765; 2 more
- Fgfr1: (TS28, RT-PCR); (TS22, RNA in situ) PMID:14681479; 1 more
- Fgfr2: (TS24, immunohistochemistry) PMID:20503384; (TS24, RT-PCR) PMID:20503384; 9 more
- Fgfr3: (TS25, northern) PMID:8382556; (TS22, RNA in situ) PMID:10704861; 1 more
- Fgfr4: (TS28, northern) PMID:9771645
- Fh1: (TS22, RNA in situ) PMID:14681479
- Fhl1: (TS22, RNA in situ) PMID:14681479
- Fitm2: (TS28, knock-in reporter) PMID:24194600
- Fjx1 (four jointed box 1): (TS28, knock-in reporter) PMID:24194600
- Fkbp3: (TS22, RNA in situ) PMID:14681479
- Fkbp5: (TS28, RT-PCR); (TS28, knock-in reporter) PMID:24194600
- Fkbp6: (TS28, knock-in reporter) PMID:24194600
- Flcn: (TS28, RT-PCR) PMID:19850877
- Flg: (TS25, immunohistochemistry) PMID:11973284; (TS24, RT-PCR) PMID:18353300; 20 more
- Fli1: (TS22, RNA in situ) PMID:12466854
- Flii: (TS28, knock-in reporter) PMID:24194600
- Flna: (TS27, western) PMID:28175289
- Flnb: (TS27, western) PMID:28175289
- Flot2: (TS28, RT-PCR)
- Flt1 (FMS-like tyrosine kinase 1): (TS25, RNA in situ) PMID:8573716; (TS28, RT-PCR)
- Flt4: (TS23, knock-in reporter) PMID:25274728
- Fmnl3: (TS28, knock-in reporter) PMID:24194600
- Fn1: (TS20, immunohistochemistry) PMID:8937746; (TS23, immunohistochemistry) PMID:8937746; 1 more
- Fndc3b (fibronectin type III domain containing 3B): (TS28, knock-in reporter) PMID:24194600
- Fnta: (TS28, knock-in reporter) PMID:24194600; (TS28, RT-PCR)
- Fos: (TS24, RNA in situ) PMID:7700631; (TS28, RT-PCR)
- Fosb: (TS28, knock-in reporter) PMID:24194600
- Fosl2: (TS27, RNA in situ) PMID:7700631; (TS26, western) PMID:29044125; 3 more
- Foxb2: (TS22, RNA in situ) PMID:14681479
- Foxc1: (TS26, northern) PMID:8798505; (TS27, northern) PMID:8798505; 1 more
- Foxc2: (TS27, RNA in situ) PMID:8325367
- Foxd1: (TS22, RNA in situ) PMID:14681479
- Foxd2 (forkhead box D2): (TS22, RNA in situ) PMID:14681479
- Foxe3: (TS22, RNA in situ) PMID:14681479
- Foxi1: (TS22, RNA in situ) PMID:14681479
- Foxj1: (TS26, RT-PCR) PMID:28666954
- Foxj2: (TS22, RNA in situ) PMID:14681479
- Foxl1 (forkhead box L1): (TS22, RNA in situ) PMID:14681479
- Foxm1: (TS23, immunohistochemistry) PMID:21270518; (TS26, immunohistochemistry) PMID:21270518; 1 more
- Foxn1: (TS25, RT-PCR) PMID:7969402; (TS25, RT-PCR) PMID:28068897; 7 more
- Foxo1 (forkhead box O1): (TS28, knock-in reporter) PMID:24194600
- Foxo3: (TS22, RNA in situ) PMID:14681479; (TS28, knock-in reporter) PMID:24194600
- Foxp1: (TS28, knock-in reporter) PMID:24194600
- Foxs1: (TS24, RT-PCR) PMID:18288644
- Fpgs: (TS28, RT-PCR); (TS22, RNA in situ) PMID:14681479
- Fras1: (TS22, immunohistochemistry) PMID:17596926; (TS28, RT-PCR) PMID:17462874
- Frat1: (TS27, knock-in reporter) PMID:10534617; (TS28, knock-in reporter) PMID:15681612
- Frat2: (TS22, RNA in situ) PMID:14681479; (TS23, RNA in situ) PMID:21267068; 1 more
- Frem1: (TS22, immunohistochemistry) PMID:17240369; (TS22, immunohistochemistry) PMID:17596926; 1 more
- Frem2: (TS28, RT-PCR) PMID:17462874; (TS22, immunohistochemistry) PMID:17596926
- Frem3: (TS22, immunohistochemistry) PMID:17596926
- Frk (fyn-related kinase): (TS28, RT-PCR)
- Frs2 (fibroblast growth factor receptor substrate 2): (TS28, RT-PCR) PMID:11335123; (TS28, knock-in reporter) PMID:24194600
- Frzb: (TS28, RT-PCR)
- Fscn1: (TS28, knock-in reporter) PMID:24194600
- Fstl1: (TS28, RT-PCR) PMID:20861081; (TS28, knock-in reporter) PMID:24194600
- Ftcd (formiminotransferase cyclodeaminase): (TS22, RNA in situ) PMID:14681479
- Fth1: (TS22, RNA in situ) PMID:14681479; (TS28, knock-in reporter) PMID:24194600
- Fubp3: (TS22, RNA in situ) PMID:14681479
- Furin: (TS28, knock-in reporter) PMID:24194600
- Fus: (TS28, knock-in reporter) PMID:24194600
- Fxn: (TS24, RNA in situ) PMID:9331900
- Fxr2: (TS28, knock-in reporter) PMID:24194600
- Fyn: (TS22, RNA in situ) PMID:14681479
- Fzd1: (TS22, RNA in situ) PMID:14681479; (TS23, RNA in situ) PMID:21267068; 1 more
- Fzd10: (TS20, RNA in situ) PMID:28126591; (TS22, RNA in situ) PMID:14681479; 2 more
- Fzd2: (TS28, knock-in reporter) PMID:24194600
- Fzd3: (TS25, RNA in situ) PMID:16487141; (TS23, RNA in situ) PMID:21267068; 2 more
